polyprenol biosynthetic process
Escherichia coli K-12, Gene Ontology annotations

The chemical reactions and pathways resulting in the formation of polyprenols, prenols with more than 4 isoprenoid residues, which may be all-trans, or a mixture of cis and trans.

Identifier: GO:0016094
Synonyms: polyprenol anabolism; polyprenol biosynthesis; polyprenol formation; polyprenol synthesis
Parent terms: is a isoprenoid biosynthetic process; is a polyprenol metabolic process; is a alcohol biosynthetic process
Aspect: biological process
Evidence codes: IBA biological aspect of ancestor; IDA direct assay; IMP mutant phenotype

Genes annotated directly (2):
- ispB (all-trans-octaprenyl-diphosphate synthase): acts upstream of or within, IMP PMID:11108713
- ispU (ditrans,polycis-undecaprenyl-diphosphate synthase): acts upstream of or within, IDA PMID:10978182 | involved in, IBA
